Organism: Rattus norvegicus
Source: Alliance of Genome Resources disease annotations
Evidence codes: IEA electronic annotation

Associated genes (1):
- Cln6 (CLN6, transmembrane ER protein): implicated via orthology, IEA based on CLN6 (Hsa), Cln6 (Mmu)

Disease: neuronal ceroid lipofuscinosis 6A
A neuronal ceroid lipofuscinosis that is characterized by progressive decline of neurologic function, including visual deterioration in most, cognitive impairment, loss of motor function, and seizures and has material basis in homozygous mutation in the CLN6 gene on chromosome 15q21-q23.
Identifier: DOID:0110729
Synonyms: CLN6; CLN6A; neuronal ceroid lipofuscinosis 6; neuronal ceroid lipofuscinosis 6 variable age of onset
Parent terms: is a autosomal recessive disease; is a neuronal ceroid lipofuscinosis
